protein-lysine-acetyltransferase activity
Danio rerio, Gene Ontology annotations

Catalysis of the reaction: L-lysyl-[protein] + acetyl-CoA = N6-acetyl-L-lysyl-[protein] + CoA + H+.

Identifier: GO:0061733
Synonyms: peptide-lysine-acetyltransferase activity; peptide-lysine-N-acetylase activity; peptide-lysine-N-acetyltransferase activity; protein acetylase activity; protein acetyltransferase activity; protein-lysine-N-acetylase activity
Parent terms: is a protein N-acetyltransferase activity
Child terms with annotated genes: histone acetyltransferase activity (17); tubulin N-acetyltransferase activity (1)
Aspect: molecular function
Evidence codes: IBA biological aspect of ancestor; IEA electronic annotation; ISS sequence or structural similarity

Genes annotated directly (6):
- esco1 (establishment of sister chromatid cohesion N-acetyltransferase 1): enables, IBA
- esco2 (establishment of sister chromatid cohesion N-acetyltransferase 2): enables, ISS; IBA; IEA
- kat2a (lysine acetyltransferase 2A): enables, IEA; ISS
- kat2b (lysine acetyltransferase 2B): enables, IEA; ISS
- naa50 (N-alpha-acetyltransferase 50, NatE catalytic subunit): enables, ISS; IBA
- naa60 (N-alpha-acetyltransferase 60, NatF catalytic subunit): enables, IEA; ISS

Genes annotated directly: enables, IEA (10):
crebbpa, crebbpb, ep300a, ep300b, kat5b, kat6a, kat6b, kat8, mcm3ap, ncoa3

Further genes annotated to more specific terms (6):
- atat1 (alpha tubulin acetyltransferase 1)
- gtf3c4 (general transcription factor IIIC subunit 4)
- kat14 (lysine acetyltransferase 14)
- meaf6 (MYST/Esa1-associated factor 6)
- naa40 (N-alpha-acetyltransferase 40, NatD catalytic subunit)
- taf1 (TAF1 RNA polymerase II, TATA box binding protein (TBP)-associated factor)
